GO term: protein localization to microtubule
Species: Canis lupus familiaris
Database: Gene Ontology annotations
Description: A process in which a protein is transported to, or maintained at, a microtubule.
Identifier: GO:0035372
Synonyms: protein localisation to microtubule
Parent terms: is a protein localization to microtubule cytoskeleton
Child terms with annotated genes: protein localization to microtubule end (3); protein localization to cytoplasmic microtubule (1)
Aspect: biological process
Evidence codes: IBA biological aspect of ancestor; IEA electronic annotation

Genes annotated directly (1):
- CHAMP1 (chromosome alignment maintaining phosphoprotein 1): involved in, IBA; IEA

Genes annotated directly: involved in, IBA (8):
LOC102152698, LOC100682736, MAPRE3, A0A8I3NPG2, MAPRE1, A0A8I3MHE3, A0A8I3P3I5, A0A8I3MRE1

Genes annotated directly: involved in, IEA (4):
- DIAPH1 (diaphanous related formin 1)
- KIF20B (kinesin family member 20B)
- MID1 (midline 1)
- MID2 (midline 2)

Further genes annotated to more specific terms (3):
GAS2L1, GAS2L2, ABL1
